# PMC2528153-6604546x2.xls-Tabella DOWN-Symbol

Organism: Homo sapiens
Source: Enrichr library Rummagene signatures
Set type: gene sets mined from supplementary tables of open-access papers
Resource: https://rummagene.com/

Labelled down (354):
CAVIN3, BTG1, SERP2, CD248, CHST11, MOB3B, CACNA1D, PTBP2, AKT3, FXYD6, SENP7, TRIM23, NEXN, LAMA2, TNS1, PLAT, CA11, NR4A2, LIFR, TMOD1, CCDC80, PRUNE2, MYCT1, ECM2, ZNF25,
MAGEH1, BNC2, H3-5, ARMCX1, COL6A1, N4BP2L2, TNS2, FBN1, TLE4, SNCA, DPYD, CRISPLD2, MED13L, CEP126, SNCAIP, HERPUD2, MEIS1, TRPC1, NR4A1, HNMT, ZBTB38, FKBP7, NBL1, ZNF280D, PLAGL1,
IGF1, CNTN1, GSN, TGFBR3, CCND2, NR3C2, EPDR1, SNRPN, MBNL1, MEF2C, BPTF, SLC24A3, FAM13C, KLHDC1, BACH2, JAM3, TSPYL5, TCEAL7, AOPEP, NPHP3, KANK2, ATF3, NAP1L2, SCUBE2, TMEM35A,
LRP1, RNF20, SFRP1, DYNC2LI1, SRPX, ENPP2, MICOS10-NBL1, GARNL3, PMEPA1, NFATC4, MYO9A, PDK4, GPRASP1, LONRF2, PEG3, NEDD4, RFTN1, RNASE4, NID1, PDGFRB, PRICKLE2, DAB2, SMTN, GEM, RERG,
TPM2, ADGRA2, TDRD6, SMOC2, H3-3A, PCDHB16, SNURF, SERPINF1, OSBPL1A, PROS1, GNG11, NPR2, FRMD6, ST6GAL2, ZBTB20, ENPEP, TUT4, TAGLN, MME, SELENOM, TCEAL1, ASPN, RERE, RASA4B, EZH1,
IRS2, VGLL3, MAP3K20, ZNF521, FNBP1, MCOLN3, FBXL7, PIP4P2, ATP1B3, SFRP4, LDB2, CTSF, RBMS3, GPRASP2, RBM24, PDZRN3, OGT, PCDH18, PDS5B, IRAG1, C1QTNF7, KRR1, ZNF483, THBS1, CAV1,
REEP1, KCTD12, RUFY3, EVA1C, WDR33, MYLK, DCHS1, ST6GALNAC3, STON1, SPARCL1, PDE8B, JUN, FXYD6P3, GREB1, DST, ATXN1, BCL2, ZNF532, NID2, PTCH1, TSPYL2, RASSF8, CDKN1C, EFEMP1, PLXDC1,
TBX3, COL5A1, PRLR, RAMP1, CYBRD1, TPM4, ZBTB46, FLRT2, FAM162B, PDGFD, FGF13, EDNRA, ERAP1, DUSP1, LAMA4, IGFBP6, RHOJ, PPP1R3C, ENPP1, PDE5A, DENND2A, CALD1, MXRA8, CIRBP, MYL9,
C1S, ACTA2, COL6A2, JUNB, SPON2, MSRB3, SNRK, ITPR2, ISLR, UST, PLEKHH2, WWOX, TWIST2, STARD13, KCNMA1, WNT5A, IRS1, STON1-GTF2A1L, CLK4, ECPAS, PARVA, RGS2, TBC1D2B, ZC3H6, PMP22,
PRKCA, TMEM200A, MRGPRF, SNAI2, GLIPR1, GASK1B, PDGFRA, LHFPL6, COL3A1, MEIS2, RASA4, ZCCHC24, AKNA, NR3C1, MOXD1, PBX1, GULP1, FOS, NAP1L3, WNT2, DIXDC1, NDRG2, PDLIM5, PSTK, EDNRB,
MTMR3, SNED1, CTSK, DZIP1, AR, COL1A2, GASK1A, CCDC50, USP31, KLF2, PWWP3B, SORBS1, SYNPO2, NR2F2, PRDM1, SRSF11, CUX1, PPP2R2C, N4BP2L1, ANK2, SNX1, FHL1, SMPDL3A, BTG2, HSD17B6,
IL6ST, SLC25A27, MICU3, ZEB2, GLT8D2, HTR2B, EGR3, ITM2A, RECK, RAB8B, STAT5B, FOXP1, MATN2, ALDH1A1, SETBP1, CYP1B1, SLC2A13, NMT2, MAF, PTGER3, TXNIP, CALCOCO2, CCN1, MITF, CDH11,
TACC1, NAP1L5, OLFML2A, CGNL1, KDR, AQP1, ADAMTS5, CXCL12, TGFB1I1, PAPLN, GJC1, NDP, RUNX1T1, EFS, GHR, TAGAP, IGFBP4, ZFYVE16, PRICKLE1, TGM2, ACTG2, REV3L, TMEM204, SPART, ABI3BP,
CELF6, SYTL4, FOSL2, SOCS2, TSHZ3, HOXD10, KLHL13, NR1D2, ARMCX5-GPRASP2, MMRN2, SLC8A1, GAS1, TIMP3, EGR1, DCN, PRKAR1A, FOXO1, PPP1R12B, NRP1, EPB41, OLFML3, LEPR, WFDC1, PLCE1, DTWD1,
CCDC39, PLSCR4, KLF9, ANTXR2

Study: PMC2528153
